Organism: Homo sapiens
Source: Enrichr library Rare Diseases GeneRIF ARCHS4 Predictions
Set type: genes associated with a disease
Resource: https://www.ncbi.nlm.nih.gov/gene/about-generif

Genes (200):
GRINA, PRRC2A, RAD23B, TPD52L2, VASP, RNF19B, SEPTIN9, FLII, CAPNS1, LAMP1, ZSWIM8, CNOT12, PRKCSH, CENPB, ECE1, TAOK2, SRC, ERGIC1, SUPT6H, BCL3, KHNYN, PPP6R1, P4HB, TICAM1, CALR,
WDR81, EHD4, PNPLA6, STRN4, CTNNA1, EIF3B, SMG5, NFKB2, CANT1, NFE2L1, HELZ2, PACSIN2, ICAM1, PLXNB2, CTSZ, GPR107, BCL9L, MGAT4B, BLTP2, VPS37C, SBNO2, NECTIN2, RAB1B, MVP, CLUH,
NACC1, OGFR, B4GALT5, MAN2B1, IL13RA1, TPCN1, BAG6, TPM4, RAB5C, KIAA2013, CORO1B, TLN1, CEBPB, SNX9, CLCN7, EIF4G1, RAB35, ABCC1, LASP1, EHBP1L1, SURF4, ATXN7L3, CNOT3, ACTN1, HDLBP,
GAA, ARHGEF2, METRNL, TRIM25, LRRC59, PLCB3, INF2, TMBIM1, SZRD1, SPHK1, ANKRD52, ZC3H7B, NUCB1, CARM1, ABCD1, HNRNPL, SLC4A2, CAPN1, MMP14, CDC42BPB, PPARD, APH1A, NAGLU, DVL3, DNM2,
KDM5C, INPPL1, LMNA, WDR1, TMEM259, FURIN, RPS6KA4, MINK1, ZNF865, MYO9B, REXO1, GATAD2A, ISY1-RAB43, RELB, SQSTM1, SEC16A, MGAT1, PCNX3, MYH9, PLXND1, MAFK, PIEZO1, GAK, ERF, UBE2Z,
CTSD, IER3, NDST1, SLC16A3, ADAM15, PLEKHM2, CHPF2, LRP10, INTS1, EHD1, DLST, CLPTM1, ZDHHC5, IGF2R, GNB2, ARHGEF11, SART1, HNRNPUL1, TNIP1, AKT1S1, PXN, FLNA, U2AF2, TRIP10, GANAB,
ANXA11, SDF4, KLF16, ATXN2L, ANAPC2, ZC3H12A, FOSL2, MYO1C, RAPGEF1, PTBP1, CMTR1, MOGS, MAFG, GRN, SCAF1, NIBAN2, CIC, PTPN1, ACIN1, TMEM127, RRBP1, PFKFB3, SPSB1, NOP9, AP3D1,
SEC61A1, GNAI2, ACTN4, ELF4, PHRF1, SLC39A7, TFE3, TMEM63B, PTPN23, FBRS, MAPKAPK2, PIM3, GCN1, CHMP4B, IRAK1, CYFIP1, UPF1, CERS2, APLP2, FAM120A, NCOR2, ARFGAP1, TRAF7, TBC1D9B, AKT1

Gene set: Renal cancer
